Set: MP_KIDNEY_CORTEX_ATROPHY
Species: Mus musculus
Database: MSigDB 2026.2.Mm, Mammalian Phenotype Ontology
Description: acquired diminution of the size of the outer portion of the kidney located between the renal capsule and the renal medulla, associated with wasting as from death and reabsorption of cells, diminished cellular proliferation, decreased cellular volume, pressure, ischemia, malnutrition, reduced function or malfunction, or hormonal changes
Exact source: MP:0011423

Members (16):
- Ace (angiotensin I converting enzyme)
- Adamts1 (ADAM metallopeptidase with thrombospondin type 1 motif 1)
- Agt (angiotensinogen)
- Aprt (adenine phosphoribosyl transferase)
- C1galt1 (core 1 synthase, glycoprotein-N-acetylgalactosamine 3-beta-galactosyltransferase, 1)
- Glis2 (GLIS family zinc finger 2)
- Gpc3 (glypican 3)
- Lgmn (legumain)
- Mxi1 (MAX interactor 1, dimerization protein)
- Pja2 (praja ring finger ubiquitin ligase 2)
- Ptgis (prostaglandin I2 (prostacyclin) synthase)
- Ptgs2 (prostaglandin-endoperoxide synthase 2)
- Ren1 (renin 1 structural)
- Slc2a9 (solute carrier family 2 (facilitated glucose transporter), member 9)
- Slc3a1 (solute carrier family 3, member 1)
- Slc7a7 (solute carrier family 7 (cationic amino acid transporter, y+ system), member 7)
